Relations of Homo sapiens PDIA6 in curated interaction databases, through Pathway Commons

PDIA6 interacts with AAR2 (BioGRID) [PMID 28515276]; ACE2 (BioGRID) [PMID 36584595]; ACOT13 (BioGRID) [PMID 26344197]; ACP1 (BioGRID) [PMID 28675297]; ACTC1 (BioGRID) [PMID 30890647]; ADIPOR2 (BioGRID) [PMID 35993436]; ADRB2 (BioGRID) [PMID 23798571]; AGR2 (BioGRID) [PMID 30575818, 31436131]; AIMP2 (BioGRID) [PMID 35546148]; ANKRD45 (IntAct/BioGRID) [PMID 30021884]; APP (IntAct) [PMID 32814053]; ARPC4 (BioGRID) [PMID 22863883]; ATG16L1 (BioGRID) [PMID 37689310]; ATG2B (IntAct/BioGRID) [PMID 30021884]; ATP13A2 (IntAct/BioGRID) [PMID 22645275]; ATP5IF1 (BioGRID) [PMID 24981860]; ATXN3 (BioGRID) [PMID 30455355]; BAP1 (BioGRID) [PMID 35446349]; BCAR1 (IntAct) [PMID 28007913]; BEND3 (IntAct/BioGRID) [PMID 30021884]; BIRC3 (BioGRID) [PMID 30948266]; BMI1 (IntAct) [PMID 34316702]; BTBD9 (IntAct/BioGRID) [PMID 26186194, 28514442, 33961781]; BTRC (BioGRID) [PMID 37689310]; C1QBP (BioGRID) [PMID 22863883].
PDIA6 interacts with CALR (BioGRID) [PMID 24981860]; CALR3 (BioGRID) [PMID 31056421, 34079125]; CALU (BioGRID) [PMID 34079125]; CAND1 (IntAct/BioGRID) [PMID 21145461]; CANX (BioGRID) [PMID 26344197]; CAPZB (BioGRID) [PMID 35271311]; CASP8 (BioGRID) [PMID 21988832]; CCAR2 (BioGRID) [PMID 26344197]; CCDC102A (BioGRID) [PMID 26186194]; CCDC8 (BioGRID) [PMID 24711643]; CCNF (BioGRID) [PMID 33729478]; CD81 (BioGRID) [PMID 23463506]; CD9 (IntAct) [PMID 23289620]; CDC73 (BioGRID) [PMID 27462432]; CDK2 (BioGRID) [PMID 21319273]; CFH (BioGRID) [PMID 34943047]; CFTR (IntAct/BioGRID) [PMID 26618866, 29924966, 36012204]; CHMP4C (BioGRID) [PMID 31586073]; CIAO1 (BioGRID) [PMID 37689310]; CIC (BioGRID) [PMID 29844126]; CIT (BioGRID) [PMID 31586073]; CKAP4 (BioGRID) [PMID 24981860]; CLEC16A (BioGRID) [PMID 36538041]; CLN8 (BioGRID) [PMID 23142642]; CLNS1A (BioGRID) [PMID 22939629].
PDIA6 interacts with COL1A1 (IntAct) [PMID 26848503]; COLEC10 (HPRD) [PMID 16236267]; COP1 (BioGRID) [PMID 37689310]; COPS5 (IntAct/BioGRID) [PMID 21145461]; CRBN (BioGRID) [PMID 26990986]; CSNK1E (BioGRID) [PMID 24981860]; CSNK2A1 (IntAct/BioGRID) [PMID 22113938]; CTTN (BioGRID) [PMID 24981860]; CUL1 (IntAct/BioGRID) [PMID 21145461]; CUL3 (IntAct/BioGRID) [PMID 21145461, 26949739]; CUL5 (IntAct/BioGRID) [PMID 21145461]; CUL7 (BioGRID) [PMID 24711643]; CXCL12 (IntAct/BioGRID) [PMID 30021884]; CYLD (BioGRID) [PMID 27591049, 31067453]; DCAF12 (BioGRID) [PMID 37689310]; DCAF13 (BioGRID) [PMID 37689310]; DCAF4 (BioGRID) [PMID 37689310]; DDA1 (BioGRID) [PMID 37689310]; DDRGK1 (BioGRID) [PMID 32807901]; DDX42 (BioGRID) [PMID 24981860]; DET1 (BioGRID) [PMID 37689310]; DIPK2A (IntAct) [PMID 29666759]; DLD (IntAct/BioGRID) [PMID 29128334]; DLST (IntAct/BioGRID) [PMID 29128334]; DMXL1 (IntAct/BioGRID) [PMID 30021884].
PDIA6 interacts with DNAJB11 (BioGRID) [PMID 33957083]; DNAJB12 (BioGRID) [PMID 33957083]; DNAJB9 (BioGRID) [PMID 33957083]; DNAJC10 (BioGRID) [PMID 33957083]; DNAJC3 (BioGRID) [PMID 26344197, 33957083]; DNAJC30 (BioGRID) [PMID 33957083]; DNHD1 (IntAct/BioGRID) [PMID 30021884]; DNM1L (IntAct/BioGRID) [PMID 29128334]; DPEP3 (IntAct/BioGRID) [PMID 30021884]; DPF2 (BioGRID) [PMID 28533407]; DPP4 (BioGRID) [PMID 34709727]; DUSP13A (BioGRID) [PMID 27432908, 28675297]; DUSP13B (BioGRID) [PMID 27432908, 28675297]; DUSP23 (BioGRID) [PMID 28675297]; DUX4 (IntAct/BioGRID) [PMID 26816005]; EFEMP1 (BioGRID) [PMID 27777122]; EFTUD2 (BioGRID) [PMID 28515276]; EIF5A (BioGRID) [PMID 24981860]; EP300 (BioGRID) [PMID 33742100]; EPB41L5 (BioGRID) [PMID 33961781]; ERN1 (BioGRID) [PMID 32149426]; ERN2 (IntAct/BioGRID) [PMID 32707033]; ESR1 (IntAct/BioGRID) [PMID 25604459, 31527615, 33731348]; ESR2 (IntAct) [PMID 25604459]; EWSR1 (BioGRID) [PMID 24999758].
PDIA6 interacts with EZH2 (BioGRID) [PMID 36517590]; FAF1 (BioGRID) [PMID 28443643]; FAM20C (BioGRID) [PMID 32149426]; FANCD2 (BioGRID) [PMID 31180492]; FBXO6 (BioGRID) [PMID 22268729]; FBXO7 (BioGRID) [PMID 35182481]; FBXW5 (BioGRID) [PMID 37689310]; FN1 (IntAct/BioGRID) [PMID 19738201]; FYN (IntAct) [PMID 31413325]; FZR1 (BioGRID) [PMID 33306668]; GABARAP (IntAct) [PMID 20562859]; GABARAPL1 (IntAct) [PMID 20562859]; GABARAPL2 (IntAct) [PMID 20562859]; GAPVD1 (BioGRID) [PMID 35831314]; GET3 (IntAct/BioGRID) [PMID 32296183]; GLRX3 (BioGRID) [PMID 26344197]; GNB2 (BioGRID) [PMID 37689310]; GNMT (IntAct/BioGRID) [PMID 30021884]; GOLM2 (IntAct/BioGRID) [PMID 30021884]; GRN (IntAct) [PMID 26370502]; GTF2A1 (BioGRID) [PMID 22863883]; H2AX (IntAct/BioGRID) [PMID 20000738]; HDAC5 (BioGRID) [PMID 21081666]; HDAC6 (BioGRID) [PMID 29278704, 35676659]; HELLS (IntAct) [PMID 22665516].
PDIA6 interacts with HEXIM1 (BioGRID) [PMID 29845934]; HNRNPLL (IntAct/BioGRID) [PMID 26186194, 28514442, 33961781]; HSD17B10 (IntAct/BioGRID) [PMID 29128334]; HSP90B1 (BioGRID) [PMID 24981860]; HSPA13 (BioGRID) [PMID 33957083]; HSPA5 (IntAct/BioGRID) [PMID 22939629, 24189400, 30021884, 33957083]; HUWE1 (BioGRID) [PMID 25147182]; IFI16 (BioGRID) [PMID 31665637]; IGBP1 (BioGRID) [PMID 22939629]; IGFBP5 (IntAct/BioGRID) [PMID 30021884]; IGSF8 (BioGRID) [PMID 23463506]; IKBKE (IntAct/BioGRID) [PMID 17353931]; INSR (IntAct/BioGRID) [PMID 35384245]; ISCA1 (IntAct/BioGRID) [PMID 26186194, 28514442]; ITFG1 (BioGRID) [PMID 25437307]; JMJD8 (IntAct/BioGRID) [PMID 26186194, 28514442, 33961781]; JUN (IntAct) [PMID 25609649]; KCTD10 (BioGRID) [PMID 33961781]; KCTD15 (BioGRID) [PMID 29665387]; KDM6B (BioGRID) [PMID 30224337]; KIF14 (BioGRID) [PMID 31586073]; KIF23 (BioGRID) [PMID 31586073]; KLHL24 (IntAct/BioGRID) [PMID 26186194, 28514442, 33961781]; L1TD1 (IntAct) [PMID 25702638]; LGALS8 (BioGRID) [PMID 34225486].
PDIA6 interacts with LGALS9 (BioGRID) [PMID 21670307, 31995728]; LINC01554 (BioGRID) [PMID 30809309]; LMAN2 (BioGRID) [PMID 26344197]; LMBR1L (BioGRID) [PMID 31073040]; LRPAP1 (BioGRID) [PMID 24981860]; LRRC59 (BioGRID) [PMID 34079125]; LRRK2 (IntAct) [PMID 31046837]; MACF1 (BioGRID) [PMID 22939629]; MAP1LC3A (IntAct) [PMID 20562859]; MAP1LC3B (IntAct) [PMID 20562859]; MAP2K2 (IntAct/BioGRID) [PMID 32707033]; MAPK13 (IntAct) [PMID 19135240]; MAPT (IntAct) [PMID 35063084]; MAT2B (BioGRID) [PMID 22863883]; MATN3 (IntAct) [PMID 23956175]; MC4R (IntAct/BioGRID) [PMID 28298427]; MCM2 (BioGRID) [PMID 25963833]; MED20 (IntAct/BioGRID) [PMID 25281560]; MED4 (IntAct/BioGRID) [PMID 25281560]; MEPCE (BioGRID) [PMID 29845934]; MESD (BioGRID) [PMID 26344197]; METTL14 (IntAct/BioGRID) [PMID 29507755]; METTL23 (BioGRID) [PMID 23349634]; MTMR14 (BioGRID) [PMID 27432908]; MTNR1A (IntAct/BioGRID/HPRD) [PMID 17215244, 26514267].
PDIA6 interacts with MTNR1B (IntAct/BioGRID/HPRD) [PMID 17215244, 26514267]; MTRF1L (IntAct/BioGRID) [PMID 30021884]; MYC (BioGRID) [PMID 29467282, 36424410]; MYCBP2 (IntAct/BioGRID) [PMID 30021884]; MYLK (IntAct/BioGRID) [PMID 32707033]; MYLK4 (IntAct/BioGRID) [PMID 32707033]; NAA40 (BioGRID) [PMID 33916271]; NEK7 (IntAct/BioGRID) [PMID 32707033]; NGB (BioGRID) [PMID 31405213]; NME2 (IntAct/BioGRID) [PMID 17353931]; NOTCH2 (BioGRID) [PMID 26344197]; NR3C1 (BioGRID) [PMID 35124280]; NRDC (BioGRID) [PMID 22863883]; NTRK1 (BioGRID) [PMID 25921289]; NTRK3 (IntAct/BioGRID) [PMID 32707033]; NUDT21 (BioGRID) [PMID 24981860]; OBSL1 (BioGRID) [PMID 24711643]; OGT (BioGRID) [PMID 32994395]; OR51F2 (IntAct/BioGRID) [PMID 30021884]; OTUB1 (IntAct) [PMID 26752685]; P2RY6 (IntAct/BioGRID) [PMID 30833792]; P3H1 (BioGRID) [PMID 22863883]; P4HB (BioGRID) [PMID 22939629]; PA2G4 (IntAct/BioGRID) [PMID 30021884]; PAFAH1B1 (BioGRID) [PMID 37689310].
PDIA6 interacts with PARK7 (IntAct/BioGRID) [PMID 29128334]; PCYT1A (BioGRID) [PMID 22863883]; PDE4B (BioGRID) [PMID 34039624]; PDIA3 (BioGRID) [PMID 24981860]; PDIA4 (BioGRID) [PMID 34079125]; PDIA5 (BioGRID) [PMID 33961781]; PER2 (BioGRID) [PMID 35122331]; PFDN5 (BioGRID) [PMID 22863883]; PHB1 (BioGRID) [PMID 27025967]; PHOSPHO1 (IntAct/BioGRID) [PMID 28330616]; PIAS1 (BioGRID) [PMID 34537242]; PIH1D1 (BioGRID) [PMID 28515276]; PIP4K2A (BioGRID) [PMID 24981860]; PLD3 (BioGRID) [PMID 35007762]; PLD4 (BioGRID) [PMID 35007762]; PLEKHA4 (BioGRID) [PMID 31091453]; PLEKHO1 (IntAct/BioGRID) [PMID 30021884]; PLS1 (IntAct/BioGRID) [PMID 26186194, 28514442, 33961781]; PMAIP1 (BioGRID) [PMID 32913203]; POC1B (BioGRID) [PMID 37689310]; PPFIA1 (BioGRID) [PMID 35831314]; PPP3CA (BioGRID) [PMID 22863883]; PRDX4 (IntAct) [PMID 21057456]; PRKAB1 (IntAct) [PMID 17353931]; PRKAG2 (IntAct/BioGRID) [PMID 30021884].
PDIA6 interacts with PRKCZ (IntAct/BioGRID) [PMID 32707033]; PRKN (IntAct/BioGRID) [PMID 24244333, 25959826, 32929329, 35256949, 35509820]; PRMT1 (BioGRID) [PMID 34728620]; PRMT5 (BioGRID) [PMID 26344197, 35831314]; PRPF8 (BioGRID) [PMID 28515276]; PSMA3 (BioGRID) [PMID 30009671]; PSMD4 (BioGRID) [PMID 26344197]; PTPRA (BioGRID) [PMID 27432908]; PTPRM (BioGRID) [PMID 28675297]; PTPRN (IntAct/BioGRID) [PMID 27432908, 27880917]; PTPRO (BioGRID) [PMID 27432908, 28675297]; PTPRU (BioGRID) [PMID 28675297]; RBBP7 (BioGRID) [PMID 37689310]; RBM39 (BioGRID) [PMID 28302793]; RC3H1 (BioGRID) [PMID 23663784]; RC3H2 (BioGRID) [PMID 23663784]; RECQL4 (BioGRID) [PMID 29229926]; RGS22 (IntAct/BioGRID) [PMID 30021884]; RIN3 (IntAct/BioGRID) [PMID 32552912]; RIPK4 (IntAct/BioGRID) [PMID 32707033]; RNF4 (BioGRID) [PMID 29180619]; RNF43 (BioGRID) [PMID 34702444]; RO60 (BioGRID) [PMID 35831314]; RPL37AP8 (IntAct/BioGRID) [PMID 30021884]; RPN1 (BioGRID) [PMID 26344197].
PDIA6 interacts with RPSA (BioGRID) [PMID 24981860]; SAFB (BioGRID) [PMID 35831314]; SART3 (IntAct/BioGRID) [PMID 30021884]; SDHA (IntAct/BioGRID) [PMID 29128334]; SEC61B (BioGRID) [PMID 34079125]; SECTM1 (IntAct/BioGRID) [PMID 30833792]; SERPINH1 (BioGRID) [PMID 22939629]; SGTB (IntAct/BioGRID) [PMID 32296183]; SH3KBP1 (IntAct/BioGRID) [PMID 31980649]; SLC16A3 (BioGRID) [PMID 22939629]; SLC22A2 (BioGRID) [PMID 31318583]; SLC2A4 (BioGRID/HPRD) [PMID 16396496]; SLF1 (IntAct/BioGRID) [PMID 30021884]; SMU1 (BioGRID) [PMID 37689310]; SMURF1 (BioGRID) [PMID 23184937]; SOD1 (IntAct/BioGRID) [PMID 29128334]; STIP1 (BioGRID) [PMID 33239621]; SUN2 (IntAct/BioGRID) [PMID 30021884]; SYNE3 (BioGRID) [PMID 34079125]; TACO1 (BioGRID) [PMID 24981860]; TCTN1 (IntAct/BioGRID) [PMID 26638075]; TCTN2 (IntAct/BioGRID) [PMID 26638075]; TCTN3 (IntAct/BioGRID) [PMID 26638075]; TENT5C (BioGRID) [PMID 32963011]; TGOLN2 (BioGRID) [PMID 35696571].
PDIA6 interacts with TIPARP (BioGRID) [PMID 35439318]; TMEM106B (BioGRID) [PMID 33545068]; TNFRSF14 (IntAct/BioGRID) [PMID 17353931]; TPD52 (BioGRID) [PMID 22863883]; TPD52L2 (BioGRID) [PMID 22863883]; TPI1 (BioGRID) [PMID 22939629]; TRAF6 (IntAct) [PMID 17353931]; TRIM14 (BioGRID) [PMID 29053956]; TRIM24 (IntAct/BioGRID) [PMID 24981860]; TRIM25 (BioGRID) [PMID 29117863]; TRIM67 (BioGRID) [PMID 36215168]; TTC1 (BioGRID) [PMID 26344197]; TXNIP (BioGRID) [PMID 29378950]; TXNL1 (BioGRID) [PMID 22939629]; TXNRD1 (IntAct/BioGRID) [PMID 26186194, 28514442, 33961781]; U2AF2 (BioGRID) [PMID 26641092]; UBE2M (BioGRID) [PMID 28581483]; UBE2O (BioGRID) [PMID 36273042]; UBE3A (BioGRID) [PMID 26506232]; UBL3 (BioGRID) [PMID 35411049]; UBR7 (BioGRID) [PMID 26344197]; UFL1 (BioGRID) [PMID 32807901]; UGDH (BioGRID) [PMID 22863883]; UNK (BioGRID) [PMID 25737280]; USP47 (IntAct/BioGRID) [PMID 30021884].
PDIA6 interacts with VAPA (BioGRID) [PMID 34079125]; VIRMA (BioGRID) [PMID 29507755]; VKORC1 (BioGRID) [PMID 21103663]; VWA1 (IntAct/BioGRID) [PMID 26186194, 28514442, 33961781]; WDR5 (BioGRID) [PMID 33022573]; WSB2 (BioGRID) [PMID 37689310]; XPO5 (BioGRID) [PMID 22863883]; ZHX3 (IntAct/BioGRID) [PMID 26186194, 28514442, 33961781]; ZNF281 (IntAct/BioGRID) [PMID 30021884]; ZRANB1 (BioGRID) [PMID 35944360].
PDIA6 is in a complex with ACE (CORUM) [PMID 26676989]; HSPA2 (CORUM) [PMID 26676989].